Organism: Homo sapiens
Source: Harmonizome dataset DisGeNET Gene-Disease Associations
Set type: disease
Association: gene-disease associations curated from genetic association studies
Measurement: genetic association by data aggregation from genome-wide association and other genetic association studies

Genes (33):
FCGR3A, MICA, CHRM3, FMO3, DECR1, CD8B2, PSORS1C1, PHLDB2, C2, KANSL2, RTN4RL1, HCG22, RAD23A, TMEM245, CSF3, HLA-DRB1, OSBPL3, EHMT2, IFT88, MPO, SERINC5, CYP21A2, HLA-B, TEX9, TTC6,
ADGRL2, GNAS, TSPOAP1, MROH6, TAP2, MUC22, GSE1, NMNAT2

Gene set: Drug-Induced Neutropenia
Link: https://www.disgenet.org/browser/0/1/0/C0272178
